Gene set: PMC5831796 F1
Species: Homo sapiens
Database: Enrichr library PFOCR Pathways 2023
Study: PMC5831796
Set type: genes read from a pathway figure of a published paper
Resource: https://pfocr.wikipathways.org/

Genes (10):
GLI2, GAS1, GLI1, GLI3, SUFU, SHH, BOC, GSK3B, EVC, SMO
